# hepatocellular adenoma

Organism: Homo sapiens
Source: Alliance of Genome Resources disease annotations
Evidence codes: IAGP association of genotype and phenotype; IEA electronic annotation

A liver benign neoplasm that is located in liver cells and that is composed_of epithelial tissue in which tumor cells form glands or glandlike structures.

Associated genes (8):
- HP (haptoglobin): marker via orthology, IEA based on Hp (Rno)
- HNF1A (HNF1 homeobox A): implicated via orthology, IEA based on Hnf1a (Rno) | implicated, IAGP PMID:17663417; IAGP PMID:12355088; IAGP PMID:14598263
- CARM1 (coactivator associated arginine methyltransferase 1): marker via orthology, IEA based on Carm1 (Rno)
- HPR (haptoglobin-related protein): marker via orthology, IEA based on Hp (Rno)
- PTPN11 (protein tyrosine phosphatase non-receptor type 11): implicated via orthology, IEA based on Ptpn11 (Mmu)
- KRAS (KRas proto-oncogene, GTPase): implicated via orthology, IEA based on Kras (Rno)
- CYP2E1 (cytochrome P450 family 2 subfamily E member 1): marker via orthology, IEA based on Cyp2e1 (Rno)
- A2M (alpha-2-macroglobulin): marker via orthology, IEA based on A2m (Rno)

Identifier: DOID:0050868
Synonyms: Benign Hepatoma; benign hepatomas; hepatocellular adenomas; liver cell adenoma; liver cell adenomas
Parent terms: is a adenoma; is a liver benign neoplasm
Child terms with annotated genes: familial hepatic adenoma (1)
